Organism: Homo sapiens
Source: Enrichr library Rummagene signatures
Set type: gene sets mined from supplementary tables of open-access papers
Resource: https://rummagene.com/

Labelled down (464):
LMNB1, PAPPA, KRTAP1-5, PCSK1, PCDH7, CLCF1, SOCS3, CCNF, IGF2BP3, RAB27B, SMOC1, MATN2, PHC2, SACK1D, PTPN22, FAM13C, ID2, NID1, H1-5, FANCI, BAIAP2, ITGA5, MARCHF4, RFC5, MTFR2,
RAD54L, CCN2, H2BC11, PCNA, TYMS, EGR2, DSN1, ARHGAP11A, TRIM14, TTK, ACP3, DCTPP1, TMEM107, TGFA, MMS22L, CAVIN1, MAMLD1, GPR39, BTD, CEMIP, ITGB8, SIRPA, PRRG4, RGS4, CDH11,
DPF1, INCENP, FBXO5, TMEM100, KIF11, SPAG5, PDE4B, ZNF367, GTSE1, TMPO, FGF7, SHCBP1, GINS1, SRSF2, ZWINT, FEN1, PTPRJ, SBSN, MEST, KIF20B, TNFRSF10D, PRR5L, KIF2C, CHAF1B, CCND3,
B4GAT1, GEMIN4, XYLT2, STMN1, FANCD2, CEP78, INSYN2B, KNL1, EGLN3, PLK1, NR2F2, GNG2, MIDN, ITGA2, ZFP36L1, TIMELESS, SYNJ2, DNAJC9, GINS2, ERCC6L, SLC29A1, WNT7B, TUBD1, LSM2, POLA2,
ENG, GSG1, RPS6KA1, LOXL1, CITED2, MACIR, COL6A1, PCLAF, SLC39A10, GBP3, NAPEPLD, CBX5, ANGPTL2, EFNA5, SMC4, TM4SF1, EFEMP1, RAD51, MYBL1, HJURP, CDC7, KRTAP1-1, PALMD, SALL1, SEMA7A,
PBK, RSPO3, NCAPG, CHST3, CDC25C, KIF4A, NUSAP1, TMEM97, CIT, STC1, DLX5, SEMA5A, CDC25B, CREB3L1, DAG1, TNFRSF10A, FUT8, EGR1, TNFRSF10B, H2AC4, KRT15, RARG, TNFRSF10C, SDC1, KRTAP1-4,
DDIAS, CTSK, GEMIN6, NFIX, TPBG, HS3ST3B1, FBXO43, SPDL1, LRIG3, ESCO2, RIN1, ASF1B, SLC14A1, HAS1, AURKB, PFKFB3, SCARA3, GABRQ, ADAM12, CLSPN, MND1, TMEM158, SPIN4, ARHGAP22, VRK1,
NR2F1, KPNA2, SPARC, TENT5A, UBE2T, BCOR, PDE5A, CENPE, CENPU, AIM2, TCF19, NASP, BRIP1, NRP1, PRLR, CEP55, EEIG2, SMC1A, RAD51AP1, UBR7, MKI67, SPC25, LYPD1, DLX2, RBL1,
SLITRK6, CENPW, CDCA7, TLR3, E2F8, TIMP3, ASPM, MAB21L1, RPA3, CCND1, TJP2, PLPP4, CSF1, RHOBTB2, AUNIP, CNN2, POLQ, BDKRB2, ID1, ELMO1, CDC45, RANBP1, FOXC2, DCBLD1, GREM1,
ANP32CP, FOXL1, HGF, WDR76, IL7R, XRCC2, BDKRB1, KIF18B, MPRIP, KIF22, ANP32A, LAMB1, DCLRE1B, CXXC5, CDCA3, H2AC7, MYBL2, FSCN1, DTL, MCM4, RMI2, SLC1A3, CNPY4, TMEM255A, UHRF1,
A4GALT, LRR1, GYS1, NFIB, SKP2, EPN2, CA12, GPR3, F3, VAT1L, KIFC1, ADAMTS12, TUBB3, WNT5A, CDC6, STIL, DLGAP5, PLK4, DGKG, TRIB2, HMGB3, ANXA2R, NIBAN2, VAV3, TGFBR2,
POGLUT3, COL1A2, PCYOX1L, RFC4, MYCBP, KATNAL1, SNRPD1, LMO7, H2AC8, MCM6, SMAD6, ENC1, KLF10, SYNPO, MCM2, CLEC11A, WEE1, HS3ST3A1, TK1, NET1, NDP, OLFML2B, ARSJ, ST8SIA4, PXYLP1,
ATAD5, GMNN, TMEM171, BARD1, NDC80, SNAP25, LIN9, SASS6, ALDH3A2, C1QTNF1, RACGAP1, USP13, ZWILCH, MAD2L1, CA9, H2AX, RAC2, VSNL1, PTGES, IFIT1, H2BC13, CENPQ, HROB, PRC1, VCAN,
FAM20C, GFPT2, CDK1, GINS4, GJA1, DLX1, AURKA, PLCE1, HELLS, PREX1, EGR3, IRF2BPL, CKAP2L, CDC25A, CASP2, KIF4B, UBE2C, MCM3, NUP85, PANK1, FANCA, KIAA1549L, RARB, FIGN, CDCA5,
SGO2, PTCH1, CEP128, KRTAP1-3, GBP2, ZGRF1, MCM7, IFI44L, CDT1, CSNK1G1, TACC3, SLC4A4, CYTH4, SERPIND1, FST, LRRC15, E2F1, EXO1, CCR1, KIF23, DEPP1, POLD3, TGM2, SUV39H1, KCTD4,
FSTL1, EVA1C, ARSI, POLA1, PRRX1, LRFN5, RRM2, EPHA2, ST3GAL5, ATAD2, RFC3, CHAF1A, MYLK, PTPRU, TOP2A, CDK2, CCNE2, CIP2A, PRIM1, SAMD1, RFWD3, KIF18A, SNAI2, CNIH2, MPP4,
SMC2, CCL2, RAB7B, MCM10, RRM1, ADAMTS4, RASD2, RTKN2, ETV1, IFIT1B, FZD8, ST8SIA5, HMGN3, CHRNA5, ADORA1, DIO2, CCNA2, CDC20, WDHD1, SEMA4B, TUBA4A, GBP1, OPN3, ABCG2, TRIP13,
BUB1B, SOX9, NUF2, KIF20A, VANGL1, PSRC1, LAMA5, BICC1, MCM5, ANLN, ARHGEF39, ECT2, RGS2, ANGPT1, PFKFB4, FRMD4A, ARHGAP29, SLITRK5, GPR19, H2BC5, CDH7, IRX3, OAS1, MCMBP, ID3,
PHF19, CDCA8, CNIH3, SMIM3, PLAU, FOXG1, NCAPH, ARHGAP31, KIF15, SERPINB7, POLE2, ORC1, RFC2, RMI1

Gene list: PMC7500592-pone.0239551.s001.xlsx-F24 down-DEG F24 Down-Regulated
Study: PMC7500592
